# apoptotic process involved in luteolysis

Organism: Sus scrofa
Source: Gene Ontology annotations
Aspect: biological process
Evidence codes: IEA electronic annotation

The apoptotic process that contributes to luteolysis.

Genes annotated directly (2):
- SLIT2 (slit guidance ligand 2): involved in, IEA
- SLIT3 (slit guidance ligand 3): involved in, IEA

Identifier: GO:0061364
Synonyms: structural luteolysis
Parent terms: is a apoptotic process involved in development; part of luteolysis
